Signaling: frizzled
Caenorhabditis elegans, WormCat

Genes (5):
- lin-17 (Frizzled-4)
- mom-5 (Protein mom-5)
- cfz-2 (Frizzled-2)
- mig-1 (Frizzled-4)
- sfrp-1 (NTR domain-containing protein;Secreted frizzled-related protein 1;Secreted frizzled-related protein 5-like)
